PMC7415755-204 2020 2808 MOESM2 ESM.xlsx-significant genes-PFOS 24 Up
Homo sapiens, Enrichr library Rummagene signatures

Study: PMC7415755
Set type: gene sets mined from supplementary tables of open-access papers
Resource: https://rummagene.com/

Labelled up (45):
- CYP2C18 (cytochrome P450 family 2 subfamily C member 18)
- PDK4 (pyruvate dehydrogenase kinase 4)
- CHAC1 (ChaC glutathione specific gamma-glutamylcyclotransferase 1)
- RARRES1 (retinoic acid receptor responder 1)
- CYP2B6 (cytochrome P450 family 2 subfamily B member 6)
- TRIM31 (tripartite motif containing 31)
- KLF11 (KLF transcription factor 11)
- CYP2C9 (cytochrome P450 family 2 subfamily C member 9)
- ADGRG1 (adhesion G protein-coupled receptor G1)
- DEFB1 (defensin beta 1)
- PLIN1 (perilipin 1)
- SERPINA6 (serpin family A member 6)
- SLC27A2 (solute carrier family 27 member 2)
- ABCG2 (ATP binding cassette subfamily G member 2 (JR blood group))
- ALPK2 (alpha kinase 2)
- PCK1 (phosphoenolpyruvate carboxykinase 1)
- SLC7A11 (solute carrier family 7 member 11)
- PLIN4 (perilipin 4)
- TMEM178B (transmembrane protein 178B)
- SDSL (serine dehydratase like)
- ASNS (asparagine synthetase (glutamine-hydrolyzing))
- ELF3 (E74 like ETS transcription factor 3)
- ERICH5 (glutamate rich 5)
- ALAS1 (5'-aminolevulinate synthase 1)
- SOX9 (SRY-box transcription factor 9)
- SLC1A5 (solute carrier family 1 member 5)
- CREB3L3 (cAMP responsive element binding protein 3 like 3)
- ADGRF5 (adhesion G protein-coupled receptor F5)
- DCLK1 (doublecortin like kinase 1)
- SLCO2A1 (solute carrier organic anion transporter family member 2A1)
- GPRC5B (G protein-coupled receptor class C group 5 member B)
- PLIN2 (perilipin 2)
- CLGN (calmegin)
- YARS1 (tyrosyl-tRNA synthetase 1)
- IGFBP6 (insulin like growth factor binding protein 6)
- PSAT1 (phosphoserine aminotransferase 1)
- SLC1A4 (solute carrier family 1 member 4)
- CYP2C19 (cytochrome P450 family 2 subfamily C member 19)
- RND3 (Rho family GTPase 3)
- PHGDH (phosphoglycerate dehydrogenase)
- FLVCR2 (FLVCR choline and putative heme transporter 2)
- SLC7A1 (solute carrier family 7 member 1)
- DUSP9 (dual specificity phosphatase 9)
- SLC3A2 (solute carrier family 3 member 2)
- KRT4 (keratin 4)
